Organism: Mus musculus
Source: Mouse Genome Informatics, Mammalian Phenotype annotations of single-gene genotypes

Genes whose perturbation gives this phenotype (56):
- Myo15a (myosin XVA): Myo15a<sh2>/Myo15a<sh2>
- Ap1g1 (adaptor protein complex AP-1, gamma 1 subunit): Ap1g1<fgt>/Ap1g1<fgt> PMID:27090238
- Ngfr (nerve growth factor receptor (TNFR superfamily, member 16)): Ngfr<tm1Jae>/Ngfr<tm1Jae> PMID:16564506
- Pcdh15 (protocadherin 15): Pcdh15<av-5J>/Pcdh15<av-5J> PMID:15811708; Pcdh15<av-6J>/Pcdh15<av-6J> PMID:16887306; Pcdh15<av-Tg2742Rpw>/Pcdh15<av-Tg2742Rpw> PMID:10430593
- Atp8b1 (ATPase, class I, type 8B, member 1): Atp8b1<tm1Nbf>/Atp8b1<tm1Nbf> PMID:19478059
- Slc26a5 (solute carrier family 26, member 5): Slc26a5<tm1Jnz>/Slc26a5<tm1Jnz> PMID:15207913
- Myo6 (myosin VI): Myo6<sv>/Myo6<sv> PMID:7493015; Myo6<sv>/Myo6<sv> PMID:5980120; Myo6<chl>/Myo6<chl> PMID:23485424; 1 more
- Cdh23 (cadherin related 23 (otocadherin)): Cdh23<v-7J>/Cdh23<v-7J>; Cdh23<sals>/Cdh23<sals> PMID:19270079; Cdh23<v-11J>/Cdh23<v-11J>; 4 more
- Ptprq (protein tyrosine phosphatase receptor type Q): Ptprq<tm1Bow>/Ptprq<tm1Bow> PMID:14534255; Ptprq<tm2Bow>/Ptprq<tm2Bow> PMID:14534255
- Idua (iduronidase, alpha-L): Idua<tm1Efn>/Idua<tm1Efn> PMID:17101178
- Espn (espin): Espn<je>/Espn<je> PMID:1636414
- Elmod1 (ELMO/CED-12 domain containing 1): Elmod1<rda-2J>/Elmod1<rda-2J> PMID:22558334
- Clrn1 (clarin 1): Clrn1<tm1.1Kuna>/Clrn1<tm1.1Kuna> PMID:19414487
- Col11a1 (collagen, type XI, alpha 1): Col11a1<cho>/Col11a1<cho> PMID:1952599
- Apoe (apolipoprotein E): Apoe<tm1Unc>/Apoe<tm1Unc> PMID:16051453
- Phex (phosphate regulating endopeptidase homolog, X-linked): Phex<Hyp-Duk>/Y PMID:15029877
- Slc26a4 (solute carrier family 26, member 4): Slc26a4<tm1Egr>/Slc26a4<tm1Egr> PMID:14690057
- Synj2 (synaptojanin 2): Synj2<mozart>/Synj2<mozart> PMID:21423608
- Tomt (transmembrane O-methyltransferase): Tomt<m1Btlr>/Tomt<m1Btlr> PMID:18794526
- Sod1 (superoxide dismutase 1, soluble): Sod1<tm1Cep>/Sod1<tm1Cep> PMID:10464373
- Kit (Kit proto-oncogene receptor tyrosine kinase): Kit<Wads>/Kit<Wads> PMID:15731517
- Tbx1 (T-box 1): Tbx1<nmf219>/Tbx1<nmf219> PMID:31550482
- rda: rda/rda PMID:22558334
- S1pr2 (sphingosine-1-phosphate receptor 2): S1pr2<tm1Rlp>/S1pr2<tm1Rlp> PMID:17284444; S1pr2<tm1Ajml>/S1pr2<tm1Ajml> PMID:16945494
- Ap3d1 (adaptor-related protein complex 3, delta 1 subunit): Ap3d1<mh>/Ap3d1<mh> PMID:4448900
- Naglu (alpha-N-acetylglucosaminidase (Sanfilippo disease IIIB)): Naglu<tm1Efn>/Naglu<tm1Efn> PMID:17712420
- Gfi1 (growth factor independent 1 transcription repressor): Gfi1<tm1Sho>/Gfi1<tm1Sho> PMID:12441305
- Kcnq1 (potassium voltage-gated channel, subfamily Q, member 1): Kcnq1<tm1Apf>/Kcnq1<tm1Apf> PMID:11120752
- Tmtc4 (transmembrane and tetratricopeptide repeat containing 4): Tmtc4<tm1(KOMP)Vlcg>/Tmtc4<tm1(KOMP)Vlcg> PMID:30188326
- Ednrb (endothelin receptor type B): Ednrb<WS4>/Ednrb<WS4> PMID:11773966
- Map3k1 (mitogen-activated protein kinase kinase kinase 1): Map3k1<goya>/Map3k1<goya> PMID:26542706; Map3k1<tm1Yxia>/Map3k1<tm1Yxia> PMID:26542706
- mix: mix/mix<+> PMID:11718241
- Adgrv1 (adhesion G protein-coupled receptor V1): Adgrv1<tm1Pwh>/Adgrv1<tm1Pwh> PMID:16775142; Adgrv1<m1>/Adgrv1<m1> PMID:29961073
- Ush1c (USH1 protein network component harmonin): Ush1c<dfcr>/Ush1c<dfcr> PMID:19447093
- Grxcr1 (glutaredoxin, cysteine rich 1): Grxcr1<pi>/Grxcr1<pi> PMID:13336002
- Kcnj10 (potassium inwardly-rectifying channel, subfamily J, member 10): Kcnj10<tm1Lst>/Kcnj10<tm1Lst> PMID:12618319
- Slc4a7 (solute carrier family 4, sodium bicarbonate cotransporter, member 7): Slc4a7<tm1Krtz>/Slc4a7<tm1Krtz> PMID:16181686
- Kcne1 (potassium voltage-gated channel, Isk-related subfamily, member 1): Kcne1<tm1Sfh>/Kcne1<tm1Sfh> PMID:8982171
- Pou4f3 (POU domain, class 4, transcription factor 3): Pou4f3<tm1Rsd>/Pou4f3<tm1Rsd> PMID:10452377
- Tub (TUB bipartite transcription factor): Tub<tub>/Tub<tub> PMID:7612867
- Slc12a6 (solute carrier family 12, member 6): Slc12a6<tm1Tjj>/Slc12a6<tm1Tjj> PMID:14532115
- Thrb (thyroid hormone receptor beta): Thrb<tm1.1Syc>/Thrb<tm1.1Syc> PMID:12382103
- Clic5 (chloride intracellular channel 5): Clic5<nmf318>/Clic5<nmf318>; Clic5<jbg>/Clic5<jbg> PMID:17021174
- Atp2b2 (ATPase, Ca++ transporting, plasma membrane 2): Atp2b2<Obv>/Atp2b2<Obv> PMID:18974863; Atp2b2<Elfin>/Atp2b2<Elfin> PMID:21325754; Atp2b2<Elfin>/Atp2b2<+> PMID:21325754
- Tmc1 (transmembrane channel-like gene family 1): Tmc1<dn>/Tmc1<dn>; Tmc1<stitch>/Tmc1<stitch> PMID:22330676; Tmc1<baringo>/Tmc1<baringo> PMID:22330676
- Slc12a7 (solute carrier family 12, member 7): Slc12a7<tm1Tjj>/Slc12a7<tm1Tjj> PMID:11976689
- Gjb6 (gap junction protein, beta 6): Gjb6<tm1Kwi>/Gjb6<tm1Kwi> PMID:17227867
- Mpv17 (MpV17 mitochondrial inner membrane protein): Mpv17/Mpv17
- Hgf (hepatocyte growth factor): Hgf<tm1Tbf>/Hgf<tm1Tbf> PMID:32152201
- Rdx (radixin): Rdx<tm1Sts>/Rdx<tm1Sts> PMID:15314067
- Ildr1 (immunoglobulin-like domain containing receptor 1): Ildr1<tm1.1Lwa>/Ildr1<tm1.1Lwa> PMID:25819842
- Gata3 (GATA binding protein 3): Gata3<tm1Gsv>/Gata3<+> PMID:15207274
- Lhfpl5 (lipoma HMGIC fusion partner-like 5): Lhfpl5<hscy>/Lhfpl5<hscy> PMID:15905332
- Tmprss3 (transmembrane protease, serine 3): Tmprss3<m1Ingm>/Tmprss3<m1Ingm> PMID:21454591
- Usp53 (ubiquitin specific peptidase 53): Usp53<mbo>/Usp53<mbo> PMID:26609154
- cir (circling): cir/cir PMID:11924819

Phenotype: organ of Corti degeneration
a retrogressive impairment of function or destruction of all or part the highly specialized epithelium in the floor of the ductus cochlearis
Identifier: MP:0000043
Synonyms: degeneration of organ of Corti
Parent terms: is a cochlear degeneration; is a abnormal organ of Corti morphology
